Organelle
Homo sapiens, Harmonizome dataset COMPARTMENTS Text-mining Protein Localization Evidence Scores 2025

Organized structure of distinctive morphology and function. Includes the nucleus, mitochondria, plastids, vacuoles, vesicles, ribosomes and the cytoskeleton, and prokaryotic structures such as anammoxosomes and pirellulosomes. Excludes the plasma membrane. (Gene Ontology, GO_0043226)

Link: http://amigo.geneontology.org/amigo/term/GO:0043226
Set type: cellular component
Association: protein-cellular component associations from automated text-mining of biomedical literature
Measurement: association by text-mining

Genes (1000):
BCL2, NFKB1, IL1B, IL10, TNF, MTOR, JUN, CD8A, IFNG, TP53, GAPDH, INS, TGFB1, CTNNB1, CASP3, AKT1, PPARG, CD4, PIK3CA, PIK3CG, IL6, TLR4, PIK3CB, CYCS, MYC,
STAT3, ESR1, BAX, EGFR, NFKBIA, H3-4, H3-5, H3-7, CXCL8, HIF1A, FOS, ANXA5, CCND1, CCL2, CD34, MAPK3, MYH14, ERBB2, PTPRC, MMP9, EGF, DNAH8, IL1A, PTEN, FN1,
SIRT1, IL2, PTGS2, SRC, IL4, PPARGC1A, HMOX1, CDKN2A, CASP9, PPARA, PARP1, BCL2L1, PECAM1, IGF1, GSK3B, CREB1, CD44, CD274, PCNA, MYD88, GFAP, ATM, HSPA4, CDH2, TNFSF11,
ICAM1, KIT, PIK3C3, LEP, BDNF, STAT1, CASP8, TLR2, HDAC9, SOX2, ITGAM, NFE2L2, BRCA1, BECN1, IFNB1, HSP90AA1, CD68, GPT, SNAI1, APP, APOE, RHOA, HSP90AB1, IFNA1, CSF2,
CALM3, H2BC21, PGR, IL18, EZH2, POU5F1, CASP1, POMC, RELA, FOXP3, HSPA5, MMP2, CALML3, CALML5, CALML6, CALML4, MDM2, JAK2, SNCA, ACE, SMAD2, GPX3, IKBKB, BRAF, ADIPOQ,
KEAP1, EIF2AK3, GPX2, FOXO1, AIF1, RUNX2, GPX7, IRF3, SMAD3, GPX5, GPX8, NANOG, CXCR4, GPX6, SYP, VCAM1, EP300, MPO, RPS6KB1, RBFOX3, PRKACB, GCG, PRKACG, CDK4, CDPF1,
CD63, BIRC5, CCL5, DNMT1, SMAD4, ACE2, REL, CKM, TLR3, HDAC1, CKB, CD19, IL13, CDC42, TRAF6, CKMT2, CKMT1B, SREBF1, ATG5, KDR, H2AC20, LAMP1, CXCL12, TJP1, DNTT,
CTLA4, SLCO6A1, CDK2, CDK1, TLR9, FOXO3, MAPK8, DICER1, THY1, NPPB, NES, NGF, CD86, NOTCH1, VIM, ZEB1, SCARB1, MYB, CHUK, NCAM1, LGALS4, RAD51, MCL1, PROM1, RIGI,
CTCF, TLR7, MAP1LC3B, CD36, ESR2, CD40, MAPT, SQSTM1, TERT, HMGB1, SNAI2, BGLAP, VWF, GLB1, IDH1, CXCL1, SCARB2, SLC2A4, SOX9, BRCA2, FASLG, TH, KLF4, BCL2L11, TNFRSF1A,
CD9, INSR, XBP1, NR3C1, SDHC, ATF6, SHH, ABL1, PINK1, KAT2B, ITGAX, FGF7, NPY, UCP1, CCNL2, CD28, E2F1, TFRC, PKM, FCGR3B, DNMT3A, CTSB, CTSS, EPCAM, ENO2,
TNFRSF11B, ATG7, CD80, CEBPA, CCNB1, CSF3, SOD2, TNNT2, LOC124905743, SOD1, FGF8, CHEK1, F3, MAP2K1, STAT5B, VCL, SLC2A1, ENG, IGF1R, STAT5A, FGF10, RUNX1, CGAS, FGF4, LMNB1,
NR1H4, SMARCA4, CALR, EIF2AK2, CCL3, NQO1, EGR1, EDN1, ERN1, PPARD, CCNA2, LOX, ERVW-1, PRKDC, AHR, H2AX, KRT7, MYOD1, FGF9, RELB, ULK1, GATA3, NFATC1, JAK1, CANX,
SERPINE1, CD81, DROSHA, FGF5, IRS1, XIAP, FGF3, ALK, TBP, MRC1, FGF18, PDGFRA, FGF17, SIRT3, IL5, ITGB1, HDAC2, IDH2, SST, CSF1, OCLN, PDCD1, FGF20, RAD50, FGF16,
TFAM, FGF6, CCN2, MAF, COL1A1, H4C7, FGF22, TBK1, MFN2, WT1, NT5E, VDAC1, CAV1, GZMB, AGO2, CTSD, KAT2A, TCHP, CDH5, IGF2, TARDBP, TP53BP1, STAT6, CYBB, PPIG,
MAPK1, PDGFRB, MMP3, RYR2, NRAS, DDIT3, MB, APAF1, CEBPB, ATP12A, ATP4A, IFIH1, TSG101, FLT3, MMUT, NR1I2, B2M, HMGCR, MYOG, SELE, HDAC3, BMP2, GATA4, TIMP1, RAB5A,
SPI1, TAC1, NF1, BMP4, CD163, GOLPH3, GPX4, PRG2, IRAK1, S100B, HPRT1, NTRK1, RARA, STK11, KRT19, IRF1, DNM1L, GJA1, IDO1, LMNA, PRKN, CD40LG, IRF7, CCR5, KRT5,
CD38, H1-0, PTK2, HRAS, NEFL, XPO1, CCNA1, PLK1, NPM1, EPAS1, CCL4, CDK6, CREBBP, AXIN1, GSR, CDKN1B, POTEF, TWIST1, CRH, FABP4, ERVFRD-1, IL3, MYCN, PAX6, ERV3-1,
TBL1X, TMPRSS2, IL15, BCR, SOCS3, CCR2, BRD4, YAP1, DNMT3B, SDHB, MMP13, CEACAM5, EIF2S1, FURIN, MAOB, FGF13, GLI1, MAVS, CYP3A4, BCL6, STUB1, EIF4E, LDHA, ELANE, IKBKG,
FUS, IL33, CFL2, XRCC6, LEF1, COX4I1, CYP19A1, MLH1, ACP5, UCP2, IL7, HSPA8, WNT3A, MAOA, YY1, NPPA, MAPK14, NOX4, AURKB, MUC1, RYR1, TGFBR1, OXT, CD24, DIABLO,
PRL, GHRL, KDM1A, TET2, MYH6, LOC102723407, TGFBR2, DPP4, XDH, ATRX, ABCB1, SYK, IL22, SIRT2, FOXM1, ABCG2, APOB, IL1R1, CSF1R, ATG12, HSPB3, XPR1, FGFR1, FASN, KRT8,
HSPB1, TNFRSF10B, TFEB, GABARAPL1, CCR7, CTSK, PIWIL1, COMMD3-BMI1, KRT18, LCK, CD69, MECP2, DKK1, LCN2, GATA1, MAP1B, CYP1A1, TOMM20, CTSL, NFKB2, PXDN, SDC1, KITLG, PIWIL4, CXCL9,
EIF4EBP1, LAMP2, RAB11A, PLG, BMAL1, ABCA1, ATF3, RABIF, HDAC6, JAG1, GABARAPL2, SOX10, ITPR1, ACAN, GNRH1, PRKCA, STAT2, TRPV1, SLC6A3, SELL, OLIG2, ZEB2, TGFB2, MSH2, LTF,
WNT5A, ATF4, CTRL, NR4A1, TBX21, CDX2, MSH6, CD99, SERPINA1, CYP2E1, SMAD7, CPT1A, NCOR1, BNIP3, NOD2, PTPN11, AGRP, HAVCR2, FADD, IRF4, TTR, ARID1A, CALB2, FLT1, HSP90B1,
KRT20, FOXA1, EEF1A1, CASP7, BACE1, PGK1, CD5, NTRK2, RIPK1, RBPJ, PMAIP1, SCD, APOA1, TSC2, SRY, TLR8, SOCS1, PLIN1, PLEK, HSPB2, FOXA2, RET, ETS1, IFNA2, CFLAR,
SUZ12, HSPD1, PLAT, XRCC5, EEA1, ACOX1, AURKA, TLR5, DGCR8, TNFRSF8, MITF, PNPLA2, IFNAR1, ITPR3, FUT4, ACHE, MFN1, PVALB, PTGS1, CFTR, LPL, ELAVL1, DES, MAP3K5, IL7R,
AGER, SYN1, CCL20, LSM2, PTCH1, BTK, SRSF1, NKX2-1, KRT14, CX3CR1, PLEK2, GATA2, SP7, TNFRSF10A, PRTN3, JUND, AXIN2, TOP2A, MGMT, EZR, TYR, RPTOR, GPT2, CDK5, MX1,
RPS6KA1, HNF1A, THBS1, RB1, TLN1, GSDMD, KNG1, MT1E, FIS1, TNFSF10, FMR1, APEX1, FGF21, GRB2, HDAC4, SMARCB1, CLDN1, PARK7, TNFAIP3, AGTR1, FYN, ITGA2B, TGFA, ALDH1A1, TLR1,
PAX5, WAS, KMT2A, CS, G6PC1, FLNA, LAG3, UCHL1, RPS6, CXCR2, TRAF3, RETNLB, CXCL2, CD276, FTO, ISG15, RAD21, GOT2, TG, CD99L2, FOLH1, GUSB, HNRNPDL, ADCY10, CLDN7,
ALPL, MAP1S, PCSK9, CTRB1, SREBF2, LOC102724560, SRF, C3, TSPO, CALB1, RPS6KB2, TMC6, SMARCA2, CXCR3, ACLY, ERBB3, H2AZ1, GBA1, HCRT, MMP7, SRSF2, EHMT2, LIPE, CD47, PMS2,
CTRB2, GRIN2B, FOSL1, AXL, H6PD, TYK2, WNT1, MATK, PSEN1, AKT2, CENPA, RAG1, PAX8, HMGA2, BIRC2, BIRC3, METTL3, EWSR1, VCP, HNRNPA1, XPO5, GLUL, CDC20, GLP1R, COL1A2,
TEK, PLAU, NFE2, BMP7, FGFR2, MSN, TYRP1, NAMPT, ROCK1, MEF2C, TLN2, NR3C2, S100A4, CDKN2B, ANPEP, SIRT6, EEF2, ADRB2, CA9, ACO2, DMD, RETN, NGFR, MSTN, FBXW7,
CCND2, IFNA17, CD1D, LGR5, HLA-A, SUMO1, EXO1, ISL1, FOSB, SETD2, LIF, CD27, CDK9, TGFB3, PLIN2, SERPINA2, BANF1, PPIF, SDHA, NLRP3, NR1D1, ARRB2, PAX7, GSN, EIF4G1,
IKBKE, GDF15, CD33, OGA, NOTCH2, CDKN3, ITGB3, ATG16L1, TNFSF13B, CUL3, TXNIP, NR4A2, DHFR, ARG2, FBL, CYP1A2, DNAJB1, GCLC, JAK3, ANXA1, CEBPD, KLRK1, ANXA2, LATS1, PDPN,
HSPA1B, HNRNPA2B1, PSMD5, FCGR2A, LY96, CLU, GADD45A, CRY1, CISH, ACO1, NFATC2, CD1C, GAD1, PFN1, KDM6A, STIM1, CHD7, NR1I3, MAP1LC3A, TET1, CXCL11, YBX1, TUBB3, EOMES, MYL2,
NR5A1, CTTN, JAG2, KCNA3, SUV39H1, CLPP, IL6R, KAT5, PDCD1LG2, POLR2A, KLF2, CALD1, PRDM1, AIM2, ITIH4, GNAQ, IRF9, CLOCK, DCX, CYP7A1, PER2, ERBB4, ITGB2, PHC3, RAD52,
MYH11, POLI, CD79A, MAPK11, ESRRA, RDX, TRIM21, TNFRSF9, CD2, MGAM, BTRC, RXRA, ARRB1, FGFR3, HSPA9, ALPP, LIN28A, NEUROD1, CX3CL1, ADAM17, ENTPD1, RARS1, NOG, RIPK3, LYN,
PPIA, RUNX3, NR0B2, CCNE1, HPGDS, SCIN, FANCD2, GLI2, SLC18A2, ACACA, EEF1A2, LRRK2, MMP14, NOX1, ATG3, NF2, IRF8, FCGR2B, PTPN1, IDO2, TIMP2, SETD1A, DRD2, MAPK12, MLKL,
PRDM16, CXCL5, VASP, PF4, PDK4, IL11, IGFBP3, VTN, RBBP8, CCL11, PPARGC1B, HCLS1, FBXO32, TREM2, CXCL13, ANGPT1, CLDN5, RAG2, NOTCH3, HDAC8, TERF1, UCP3, IFNA4, SGK1, ERCC1,
MCU, LRP6, RPS6KA3, IRAK4, GSTP1, FCGR1A, GATA6, SHC1, ILK, CYP11A1, MAPK13, SLC2A2, SLC17A7, CRY2, NPC1, MOG, IKZF1, KISS1, ETV6, GLS2, TOP1, MYH7, IGF2R, FEN1, SKP1,
RPLP0, SLC6A4, ATP7A, IRS2, RBM8A, SPARC, IL2RA, WEE1, CYP2B6, THBD, VEGFC, ATP2A2, PAX3, NOD1, CDC6, ADAM10, XRCC1, RARB, SNAP25, DGAT1, ICOS, GRIA1, ALDH2, POSTN, CPT2
